GO term: dynein intermediate chain binding
Species: Candida dubliniensis CD36
Database: Gene Ontology annotations
Description: Binding to an intermediate chain of the dynein complex.
Identifier: GO:0045505
Parent terms: is a protein binding
Aspect: molecular function
Evidence codes: IEA electronic annotation

Genes annotated directly (1):
- DYN1 (dynein heavy chain): enables, IEA
